Gene list: MDAMB468
Species: Homo sapiens
Database: Harmonizome dataset CCLE Cell Line Gene Expression Profiles
Set type: cell line
Association: gene-cell line associations by differential expression of gene across cell lines
Measurement: gene expression by microarray

High expression (300):
CASP14, SLC1A6, WNT6, NEURL3, IL22RA2, LANCL2, ZNF713, FDX2, SLC44A2, PIN1, CDC37, IRAK1, LYNX1, ATG4D, ABHD8, SMG9, CLDN8, CYP4X1, FOXI1, FMO6P, ACYP2, SEC61G, ZNF846, MRPL49, PIP4P1,
MRPL4, FBXL12, UPF3B, DNASE2, HNRNPUL2, CLTA, NSDHL, CHCHD2, HOMER3, ATP6V1B1, NIPSNAP2, S100A7A, CYP4Z1, SEC14L5, LYPD5, RNF38, TLE3, MVD, C6orf136, EGFR, PSMG2, MELK, KEAP1, RAVER1, ANKRD13C-DT,
FASN, ALDH3B2, SLURP1, KRT38, NR2F6, EMD, SLC10A3, UBE2J2, PRR19, ZFAND2B, RHBDL2, TCHH, KLK5, EIF3G, RARRES1, ZNF404, AZGP1, AP1M2, CCT6A, FAM3A, LINC00323, ATP6V0D2, MRPS17, TYK2, GLYATL2,
QSER1, VTCN1, TESK1, ZFP42, SIGMAR1, PSPH, CSTF3, GNE, MCUR1, UBE2A, ENDOV, EEF1E1, PUSL1, TRIM26, DCAF10, NOTCH3, KRI1, S100A8, PIGO, LOC100505715, FBXO3, MAST2, MGP, SLC28A1, API5,
MTF1, CRABP2, SAP30L, CREB3, DNMT1, SLC1A3, VGLL1, IER5, CSNK2B, SCN10A, CLDN23, BSND, HINT2, SYT12, SHFL, OBP2B, LPAR2, S100A9, NDC80, ST6GALNAC5, PGLS, SUN3, PDHX, CITED4, ADPRS,
CAMK2G, NCCRP1, PINK1, CC2D1A, UTP11, CDKN2D, PSORS1C1, C16orf46, SLC6A17, KLK9, PHKG1, FOXRED2, TMPRSS13, STX10, HOTAIR, GPR137, NFKBIB, ZNF473CR, VCP, SUMF2, PTCHD1, NDUFS5, SPIN4, TOMM5, CSN1S2AP,
CCHCR1, FANCG, PTH2R, CD14, ALKBH3, CCNQ, MAP3K6, SLC6A2, MRPS15, MAB21L4, KRT16, LEMD1, CDCA8, SMIM13, NFKBIL1, RERG, KCNN4, YIPF1, FTHL17, PKD1L2, KLHL36, PLEKHF1, ELSPBP1, LIN7C, SIM1,
PLAAT4, DONSON, C6orf47, NFYC, OLFM4, CLPTM1, EOLA2, CAPRIN1, PARP2, CNKSR1, WHR1, SRD5A1, PPIE, GIPC1, ZNF283, SULT2B1, MSMB, TRIM39, DHX16, UPF1, TRMT2B, YES1, SUSD2, SLC6A9, ARHGEF39,
DNAJB2, HTATSF1, TSC22D3, CALML5, KRT75, MB, TRAPPC3, PADI2, ZNF837, LOC100506016, GRAMD2A, IDH3G, PRKACA, SOS1, CRNDE, ELP4, PPP1R37, RCAN1, ATG5, NAA10, PLA2G2D, SPRY3, CMYA5, CCDC120, EFHD1,
BARX2, IGLV9-49, PIK3R3, GM2A, UBL4A, FBXO9, EMC8, CPAMD8, C1orf122, CAPN13, SLC45A3, PPP1R11, C1orf159, CYP4B1, PLAAT2, NAPG, CNOT12, TUBB, CD82, GJA5, PRSS27, ARTN, SMYD2, KRT23, ZNF607,
WRNIP1, PITX1, ZSCAN4, GDAP2, NECTIN4, CLDN10, GRHL1, TEF, ATP6V0A4, TIMM29, AMOT, SAC3D1, SNIP1, PATJ, IMPA2, AIRIM, CACUL1, PRSS16, EXOSC3, ZGLP1, FCGR3B, PPP4R1, MMADHC, RNF144B, ARHGEF37,
KRT34, USP14, RLF, SLC28A3, ZFPL1, STAC, ST3GAL3, TLX3, TMPRSS2, ZNF204P, GSK3A, GATB, SF3A3, LMAN1L, HES4, RAB1B, ALPP, CHODL, TTLL4, ZNF354A, TRIM44, BRCC3, ZNF76, SORT1, ZNF329

Low expression (222):
SMG8, ATF7IP, HMOX2, KCTD5, UBN1, NUDT16L1, TCF12, EIF4G3, ZNF500, C12orf43, ADGB, MGRN1, GRIA4, GLYR1, MAPRE2, ADAM30, CSNK1G1, DNAJB8-AS1, UBALD1, ERCC4, CCDC102B, EME1, KIR2DL1, INTS2, UQCC1,
PDIA3, PCNX4, MEX3B, RFX6, LOC646214, SH3GL2, MAN2C1, DEFB121, MARK3, TUBA4B, ZNF764, KCNH8, OR5E1P, NPFFR2, NAP1L2, UBFD1, HNRNPA3P1, LINC01551, ALDH1L1, ROGDI, ZNF275, GLIPR1L1, CTNNAL1, RB1, PPP4R3C,
SLC35E3, SACM1L, MED4, IL1A, MTNR1B, DSCAML1, NSUN6, RCBTB2, LARGE1, HERC2, ASPN, TRAV36DV7, UBE2U, MIR4453HG, SST, CA6, FTL, WSB1, ARMCX3, SLC25A31, FAM120B, ASZ1, LOC100506827, ATP11C, LRP1B,
CAND2, GTPBP10, UBR1, GABPB1-IT1, KCNMB2, RBM33, ADAM7, DCP1B, OR8B2, CSRNP3, ARHGAP17, SLC22A2, METTL22, LYRM1, SACS, MOSMO, TPI1, USP30, TMEM245, INVS, EBI3, FGFR1OP2, HGD, EP400, ZC3H11D,
C11orf58, SREK1, DDX6, ANKS3, MED13, ABHD2, SPMIP4, MYH3, CDK5RAP2, CRMP1, NOP14-AS1, NUDT7, OR2M4, COL28A1, ABRAXAS2, RMDN1, TMEM67, CYP2C19, CLEC4A, BBS10, FAM81B, NUDT4, AK3, IGSF10, LOC401320,
CRIPAK, RNF34, MMP27, ZC2HC1A, CASD1, SAMD5, IL36B, UBR5, ERI2, ATG2B, RPL23AP32, KANSL1, TARS3, RPS23, DRD4, KRTAP4-2, IFNW1, TRIQK, TYW1, MUC4, LOC100130856, LOC100130331, ASB15, CBFA2T3, CFAP52,
CST3, ASB8, SMU1, TMEM209, RAB21, ANP32D, LOC100505609, WDR5B, DHFR2, P4HA1, PFAS, ST3GAL2, CAND1, OR1F2P, LOC100505564, EN2, ESD, CLEC4G, BEX3, CASQ1, GLRA3, TERF1, STX2, WASHC5, HEATR6,
SOX14, HOGA1, SLC35F4, CARTPT, KRT33B, ELAC1, AKAIN1, ZDHHC2, ZNF639, MON2, FXR1, AQP8, C15orf40, CRYM, DACT1, TTYH2, RSPO3, SPATA6, PPBPP2, ACOT6, ZNF597, TRDN, LOC729296, MRPS27, NDUFB8,
PUS7L, SPG11, CC2D2B, DNAJC16, IMPA1, SERF2, ABHD12B, ITPKA, TBL2, KNTC1, ACAP2, RNF41, PCDH11X, ABCC1, STARD3NL, TXNIP, ADAMTS10, GPATCH2L, EEF2K, CST4, PRSS50, CEP290
